Gene-disease associations from all sources, text mining included, DisGeNET
Organism: Homo sapiens
Each line gives the genes, then the name.

RPS28 -> DIAMOND-BLACKFAN ANEMIA 15 WITH MANDIBULOFACIAL DYSOSTOSIS
RPL27 -> DIAMOND-BLACKFAN ANEMIA 16
RPS27 -> DIAMOND-BLACKFAN ANEMIA 17
EPO -> DIAMOND-BLACKFAN ANEMIA-LIKE
PLVAP, DGAT1 -> DIARRHEA 10, PROTEIN-LOSING ENTEROPATHY TYPE
GUCY2C, PLBD1-AS1, UGT1A1 -> DIARRHEA 6
DGAT1, PLVAP -> DIARRHEA 7, PROTEIN-LOSING ENTEROPATHY TYPE
WNT2B -> DIARRHEA 9
DICER1, MED19 -> DICER1 syndrome
LIG1, LIG4, PCNA -> DNA Ligase I Deficiency
WRN, PNKP -> DNA Repair-Deficiency
WRN, PNKP -> DNA Repair-Deficiency Disorders
TOP1, PLCG1-AS1 -> DNA TOPOISOMERASE I, CAMPTOTHECIN-RESISTANT
POFUT1 -> DOWLING-DEGOS DISEASE 2
POGLUT1 -> DOWLING-DEGOS DISEASE 4
CES1 -> DRUG METABOLISM, ALTERED, CES1-RELATED
CYP2C8 -> DRUG METABOLISM, ALTERED, CYP2C8-RELATED
HLA-C, IFNG -> DS Stage I Plasma Cell Myeloma
MAFB -> DUANE RETRACTION SYNDROME 3
MAFB -> DUANE RETRACTION SYNDROME 3 WITH OR WITHOUT DEAFNESS
DMD -> DUCHENNE MUSCULAR DYSTROPHY, MENTAL RETARDATION, AND ABSENCE OF ERG B-WAVE
ACKR1, CADM3-AS1 -> DUFFY BLOOD GROUP SYSTEM, FY(a-b-) PHENOTYPE
ACKR1, CADM3-AS1 -> DUFFY BLOOD GROUP SYSTEM, FY(bwk) PHENOTYPE
ABCB6 -> DYSCHROMATOSIS UNIVERSALIS HEREDITARIA 3
TERC, TERT, TINF2, DKC1 -> DYSKERATOSIS CONGENITA, AUTOSOMAL DOMINANT
TERC, INPP4A -> DYSKERATOSIS CONGENITA, AUTOSOMAL DOMINANT 1
TERT -> DYSKERATOSIS CONGENITA, AUTOSOMAL DOMINANT 2
RTEL1, RTEL1-TNFRSF6B -> DYSKERATOSIS CONGENITA, AUTOSOMAL DOMINANT 4
ACD -> DYSKERATOSIS CONGENITA, AUTOSOMAL DOMINANT 6
TINF2 -> DYSKERATOSIS CONGENITA, AUTOSOMAL DOMINANT, 3
NOP10 -> DYSKERATOSIS CONGENITA, AUTOSOMAL RECESSIVE 1
NHP2, RMND5B -> DYSKERATOSIS CONGENITA, AUTOSOMAL RECESSIVE 2
RTEL1, RBM8A, RTEL1-TNFRSF6B -> DYSKERATOSIS CONGENITA, AUTOSOMAL RECESSIVE 5
PARN, DKC1 -> DYSKERATOSIS CONGENITA, AUTOSOMAL RECESSIVE 6
ACD -> DYSKERATOSIS CONGENITA, AUTOSOMAL RECESSIVE 7
WRAP53 -> DYSKERATOSIS CONGENITA, AUTOSOMAL RECESSIVE, 3
TERT -> DYSKERATOSIS CONGENITA, AUTOSOMAL RECESSIVE, 4
PDE10A -> DYSKINESIA, LIMB AND OROFACIAL, INFANTILE-ONSET
DEAF1 -> DYSKINESIA, SEIZURES, AND INTELLECTUAL DEVELOPMENTAL DISORDER
DNAAF4 -> DYSLEXIA, SUSCEPTIBILITY TO, 1
